Disease: pulmonary alveolar proteinosis
Species: Saccharomyces cerevisiae S288C
Database: Alliance of Genome Resources disease annotations
Description: A lung disease that is characterized by abnormal accumulation of surfactant occurs within the alveoli, interfering with gas exchange.
Identifier: DOID:12120
Synonyms: Pulmonary Alveolar Proteinoses
Parent terms: is a lung disease
Evidence codes: ISS sequence or structural similarity

Associated genes (1):
- MES1 (methionine--tRNA ligase MES1): implicated, ISS based on MARS1 (Hsa) PMID:25913036
